Organism: Homo sapiens
Source: Harmonizome dataset HMDB Metabolites of Enzymes
Set type: metabolite
Association: protein-metabolite associations by manual literature curation
Measurement: association by literature curation

Genes (34):
- APOA1 (apolipoprotein A1)
- APOA4 (apolipoprotein A4)
- APOA5 (apolipoprotein A5)
- APOB (apolipoprotein B)
- APOC3 (apolipoprotein C3)
- APOE (apolipoprotein E)
- CD36 (CD36 molecule (CD36 blood group))
- CEL (carboxyl ester lipase)
- CES1 (carboxylesterase 1)
- CETP (cholesteryl ester transfer protein)
- CPT1A (carnitine palmitoyltransferase 1A)
- CPT1B (carnitine palmitoyltransferase 1B)
- CPT2 (carnitine palmitoyltransferase 2)
- DGAT1 (diacylglycerol O-acyltransferase 1)
- DGAT2 (diacylglycerol O-acyltransferase 2)
- LIPA (lipase A, lysosomal acid type)
- LIPC (lipase C, hepatic type)
- LIPE (lipase E, hormone sensitive type)
- LIPF (lipase F, gastric type)
- LIPG (lipase G, endothelial type)
- LPL (lipoprotein lipase)
- MGLL (monoglyceride lipase)
- MOGAT1 (monoacylglycerol O-acyltransferase 1)
- MOGAT2 (monoacylglycerol O-acyltransferase 2)
- MOGAT3 (monoacylglycerol O-acyltransferase 3)
- MTTP (microsomal triglyceride transfer protein)
- P4HB (prolyl 4-hydroxylase subunit beta)
- PLB1 (phospholipase B1)
- PNLIP (pancreatic lipase)
- PNLIPRP1 (pancreatic lipase related protein 1)
- PNLIPRP2 (pancreatic lipase related protein 2 (gene/pseudogene))
- PNPLA3 (patatin like domain 3, 1-acylglycerol-3-phosphate O-acyltransferase)
- PNPLA4 (patatin like domain 4, phospholipase and triacylglycerol lipase)
- SLC27A1 (solute carrier family 27 member 1)

Set: TG(14:1(9Z)/22:5(7Z,10Z,13Z,16Z,19Z)/22:6(4Z,7Z,10Z,13Z,16Z,19Z))
Link: http://www.hmdb.ca/metabolites/HMDB48366
